# GOMF_LIGAND_GATED_MONOATOMIC_ANION_CHANNEL_ACTIVITY

Organism: Homo sapiens
Source: MSigDB 2026.2.Hs, GO molecular function

ligand-gated monoatomic anion channel activity

Members (45):
- ANO1 (anoctamin 1)
- ANO10 (anoctamin 10)
- ANO2 (anoctamin 2)
- ANO4 (anoctamin 4)
- ANO5 (anoctamin 5)
- ANO6 (anoctamin 6)
- ANO7 (anoctamin 7)
- ANO8 (anoctamin 8)
- ANO9 (anoctamin 9)
- AQP6 (aquaporin 6)
- BEST1 (bestrophin 1)
- BEST2 (bestrophin 2)
- BEST3 (bestrophin 3)
- BEST4 (bestrophin 4)
- CFTR (CF transmembrane conductance regulator)
- CLCA1 (chloride channel accessory 1)
- CLCA2 (chloride channel accessory 2)
- CLCA4 (chloride channel accessory 4)
- GABRA1 (gamma-aminobutyric acid type A receptor subunit alpha1)
- GABRA2 (gamma-aminobutyric acid type A receptor subunit alpha2)
- GABRA3 (gamma-aminobutyric acid type A receptor subunit alpha3)
- GABRA5 (gamma-aminobutyric acid type A receptor subunit alpha5)
- GABRB1 (gamma-aminobutyric acid type A receptor subunit beta1)
- GABRB2 (gamma-aminobutyric acid type A receptor subunit beta2)
- GABRB3 (gamma-aminobutyric acid type A receptor subunit beta3)
- GABRD (gamma-aminobutyric acid type A receptor subunit delta)
- GABRE (gamma-aminobutyric acid type A receptor subunit epsilon)
- GABRG2 (gamma-aminobutyric acid type A receptor subunit gamma2)
- GABRG3 (gamma-aminobutyric acid type A receptor subunit gamma3)
- GABRP (gamma-aminobutyric acid type A receptor subunit pi)
- GABRQ (gamma-aminobutyric acid type A receptor subunit theta)
- GABRR1 (gamma-aminobutyric acid type A receptor subunit rho1)
- GABRR2 (gamma-aminobutyric acid type A receptor subunit rho2)
- GABRR3 (gamma-aminobutyric acid type A receptor subunit rho3)
- GLRA1 (glycine receptor alpha 1)
- GLRA2 (glycine receptor alpha 2)
- GLRA3 (glycine receptor alpha 3)
- GLRB (glycine receptor beta)
- P2RX5 (purinergic receptor P2X 5)
- PACC1 (proton activated chloride channel 1)
- SLC17A7 (solute carrier family 17 member 7)
- SLC1A7 (solute carrier family 1 member 7)
- TTYH1 (tweety family member 1)
- TTYH2 (tweety family member 2)
- TTYH3 (tweety family member 3)

Exact source: GO:0099095
